Organism: Saccharomyces cerevisiae S288C
Source: Gene Ontology annotations
Aspect: biological process
Evidence codes: IBA biological aspect of ancestor; IC inferred by curator; IDA direct assay; IEA electronic annotation; IGI genetic interaction; IMP mutant phenotype; IPI physical interaction; NAS non-traceable author statement

Genes annotated directly (56):
- APS3 (Aps3p): involved in, NAS PMID:10564262; IEA
- SEC17 (alpha-soluble NSF attachment protein SEC17): involved in, IEA; IBA
- ATG20 (Atg20p): involved in, IDA PMID:28026081; IBA
- VAM3 (SNAP receptor VAM3): involved in, NAS PMID:17502611; NAS PMID:30097515; IEA; IBA
- TIM50 (protein translocase subunit TIM50): involved in, NAS PMID:16107694
- PIR1 (beta-1,3-glucan linked protein): involved in, IMP PMID:11238901
- CDC50 (aminophospholipid translocase regulatory protein CDC50): involved in, IMP PMID:16956384
- SPO20 (Spo20p): involved in, NAS PMID:19064671
- PAM16 (import motor complex subunit PAM16): involved in, NAS PMID:16107694
- RIC1 (Ric1p): involved in, IMP PMID:11160819; IEA; IBA
- VTI1 (v-SNARE protein VTI1): involved in, NAS PMID:12453154; NAS PMID:17502611; NAS PMID:30097515; IEA
- SFT1 (Sft1p): involved in, IDA PMID:11959998
- PAM18 (Pam18p): involved in, NAS PMID:16107694
- BPH1 (Bph1p): involved in, IMP PMID:15296494
- BOS1 (Bos1p): involved in, IDA PMID:11001058
- SEC23 (GTPase-activating protein SEC23): involved in, IDA PMID:11086000; IEA
- APL6 (AP-3 complex subunit beta): involved in, NAS PMID:10564262; IEA
- SEC9 (Sec9p): involved in, NAS PMID:11001046; NAS PMID:17090679
- TLG2 (t-SNARE syntaxin TLG2): involved in, IEA; IBA
- SFB3 (Sfb3p): involved in, IDA PMID:11086000; IEA
- VPS45 (Vps45p): involved in, IBA; IEA
- SNC2 (SNAP receptor SNC2): involved in, NAS PMID:12453154; NAS PMID:17090679; NAS PMID:19064671
- GOS1 (Gos1p): involved in, IDA PMID:11959998
- SLO1 (Slo1p): involved in, IPI with ARL3 PMID:12620189
- NYV1 (Nyv1p): involved in, NAS PMID:11001046; NAS PMID:17502611
- PAM17 (Pam17p): involved in, NAS PMID:16107694
- TIM44 (protein translocase subunit TIM44): involved in, NAS PMID:16107694
- SSC1 (Hsp70 family ATPase SSC1): involved in, NAS PMID:16107694
- SYN8 (syntaxin): involved in, NAS PMID:12453154; IBA
- YKT6 (palmitoyltransferase YKT6): involved in, IDA PMID:11959998; NAS PMID:12453154; NAS PMID:30097515
- APL1 (Apl1p): involved in, NAS PMID:10564262; IEA
- APM4 (Apm4p): involved in, IC PMID:10564262; NAS PMID:10564262; IEA
- TLG1 (Tlg1p): involved in, NAS PMID:12453154; IEA; IBA
- SSO1 (syntaxin): involved in, NAS PMID:11001046; NAS PMID:17090679; NAS PMID:19064671; IEA; 1 more
- SED5 (t-SNARE syntaxin): involved in, IDA PMID:11001058; IDA PMID:11959998; IEA; IBA
- PEP12 (SNAP receptor PEP12): involved in, NAS PMID:12453154; IEA; IBA
- SNC1 (SNAP receptor SNC1): involved in, NAS PMID:12453154; NAS PMID:17090679; NAS PMID:19064671
- APM3 (Apm3p): involved in, NAS PMID:10564262; IEA
- SEC22 (SNAP receptor SEC22): involved in, IDA PMID:11001058
- DNF1 (aminophospholipid-translocating P4-type ATPase DNF1): involved in, IGI with DRS2 PMID:12221123; IGI with DNF2 PMID:12221123; IGI with DNF3 PMID:12221123
- TIM23 (protein transporter TIM23): involved in, NAS PMID:16107694
- APS2 (Aps2p): involved in, IC PMID:10564262; NAS PMID:10564262; IEA
- CUR1 (Cur1p): involved in, IMP PMID:22718905; IPI with SIS1 PMID:22718905
- ARF3 (Arf family GTPase ARF3): involved in, IMP PMID:8063710; IBA
- SSO2 (syntaxin): involved in, NAS PMID:17090679; IEA; IBA
- SNX4 (Snx4p): involved in, IDA PMID:28026081
- BET1 (Bet1p): involved in, IDA PMID:11001058
- TIM17 (protein transporter TIM17): involved in, NAS PMID:16107694
- ARL3 (Arf family GTPase ARL3): involved in, IMP PMID:9920936; IBA
- SNX41 (Snx41p): involved in, IDA PMID:28026081; IBA
- MGE1 (mitochondrial nucleotide exchange factor MGE1): involved in, NAS PMID:16107694
- PEP8 (retromer subunit PEP8): involved in, IEA; IBA
- BTN2 (Btn2p): involved in, IMP PMID:12615067; IMP PMID:22718905; IPI with SIS1 PMID:22718905
- APL3 (Apl3p): involved in, IC PMID:10564262; NAS PMID:10564262; IEA
- APL5 (Apl5p): involved in, NAS PMID:10564262; IEA
- VAM7 (Vam7p): involved in, NAS PMID:17502611; NAS PMID:30097515; IBA

Genes annotated directly: involved in, IEA (48):
- GGA2 (phosphatidylinositol 4-phosphate-binding protein)
- SEC26 (coatomer subunit beta)
- NEL1 (GTPase-activating protein NEL1)
- CSE1 (importin-alpha export receptor)
- VAM6 (Vam6p)
- YET3 (Yet3p)
- TOM20 (TOM complex receptor protein TOM20)
- VPS16 (tethering complex subunit VPS16)
- VPS28 (ESCRT-I subunit protein VPS28)
- SEC21 (coatomer subunit gamma)
- VPS8 (CORVET complex membrane-binding subunit VPS8)
- TOM22 (Tom22p)
- APS1 (Aps1p)
- APM2 (Apm2p)
- SRN2 (ESCRT-I subunit protein SRN2)
- COG3
- SSS1 (translocon subunit SSS1)
- KAP123 (karyopherin KAP123)
- CHC1 (clathrin heavy chain)
- VPS41 (Vps41p)
- PEP5 (tethering complex subunit PEP5)
- NMD5 (Nmd5p)
- SBH2 (Arf family guanine nucleotide exchange factor SBH2)
- TOM70 (protein channel TOM70)
- CLC1 (clathrin light chain CLC1)
- YET2 (Yet2p)
- SEC24 (COPII subunit SEC24)
- YET1 (Yet1p)
- PEP3 (tethering complex subunit PEP3)
- APL2 (Apl2p)
- SEC27 (coatomer subunit beta')
- SAR1 (Arf family GTPase SAR1)
- APL4 (AP-1 complex subunit gamma)
- SEC15 (Rab GTPase-binding exocyst subunit SEC15)
- SBH1 (Arf family guanine nucleotide exchange factor SBH1)
- KAP114 (karyopherin KAP114)
- CRM1 (exportin CRM1)
- SXM1 (Sxm1p)
- SFB2 (COPII subunit SFB2)
- KAP120 (karyopherin KAP120)
- GGA1 (ubiquitin-binding protein)
- COP1 (coatomer subunit alpha)
- STP22 (ubiquitin-binding ESCRT-I subunit protein STP22)
- USO1 (Uso1p)
- APM1 (Apm1p)
- MTR10
- KAP95 (karyopherin beta)
- SNF8 (ESCRT-II subunit protein SNF8)

Genes annotated directly: involved in, IBA (22):
- ARF2 (Arf family GTPase ARF2)
- YPT10 (Rab family GTPase YPT10)
- ERP3 (Erp3p)
- ERP6 (Erp6p)
- ERP5 (Erp5p)
- ERP2 (Erp2p)
- YPT52 (Rab family GTPase YPT52)
- RET3 (coatomer subunit zeta)
- ERP1 (Erp1p)
- YPT11 (Rab family GTPase YPT11)
- UBX4 (Ubx4p)
- YPT6 (Rab family GTPase YPT6)
- YHR022C (uncharacterized protein)
- YPT1 (Rab family GTPase YPT1)
- SEC1 (Sec1p)
- SLY1 (syntaxin-binding protein)
- ARF1 (Arf family GTPase ARF1)
- EMP24 (Emp24p)
- VPS33 (tethering complex ATP-binding subunit VPS33)
- ERP4 (Erp4p)
- ARL1 (Arf family GTPase ARL1)
- ERV25 (Erv25p)

Complexes and other annotated entities (23):
- Adapter complex AP-2: involved in, NAS PMID:10564262
- Adapter complex AP-3: involved in, NAS PMID:10564262
- Endosomal SNARE complex PEP12-VTI1-SYN8-SNC1: involved in, NAS PMID:12453154
- Endosomal SNARE complex PEP12-VTI1-SYN8-SNC2: involved in, NAS PMID:12453154
- Endosomal SNARE complex PEP12-VTI1-SYN8-YKT6: involved in, NAS PMID:12453154
- Endosomal SNARE complex PEP12-VTI1-TLG1-SNC1: involved in, NAS PMID:12453154
- Endosomal SNARE complex PEP12-VTI1-TLG1-SNC2: involved in, NAS PMID:12453154
- Endosomal SNARE complex PEP12-VTI1-TLG1-YKT6: involved in, NAS PMID:12453154
- Golgi SNARE complex SED5-BOS1-BET1-SEC22: involved in, IDA PMID:11001058
- Golgi SNARE complex SED5-GOS1-SFT1-YKT6: involved in, IDA PMID:11959998
- SEC23-LST1 COPII cargo recruitment complex: involved in, IDA PMID:11086000
- SNX4-ATG20 sorting nexin complex: involved in, IDA PMID:28026081
- SNX4-SNX41 sorting nexin complex: involved in, IDA PMID:28026081
- TIM23 mitochondrial inner membrane pre-sequence translocase complex, motor variant: involved in, NAS PMID:16107694
- Vacuolar SNARE complex SSO1-SEC9-NYV1: involved in, NAS PMID:11001046
- Vacuolar SNARE complex VAM3-VTI1-VAM7-NYV1: involved in, NAS PMID:17502611
- Vacuolar SNARE complex VAM3-VTI1-VAM7-YKT6: involved in, NAS PMID:30097515
- Vesicular SNARE complex SSO1-SEC9-SNC1: involved in, NAS PMID:17090679
- Vesicular SNARE complex SSO1-SEC9-SNC2: involved in, NAS PMID:17090679
- Vesicular SNARE complex SSO1-SPO20-SNC1: involved in, NAS PMID:19064671
- Vesicular SNARE complex SSO1-SPO20-SNC2: involved in, NAS PMID:19064671
- Vesicular SNARE complex SSO2-SEC9-SNC1: involved in, NAS PMID:17090679
- Vesicular SNARE complex SSO2-SEC9-SNC2: involved in, NAS PMID:17090679

Further genes annotated to more specific terms (245):
ACC1, ACL1, ACL4, AFG3, AHA1, APE1, ARP2, ASK1, ASM4, AST1, ATG1, ATG10, ATG11, ATG12, ATG13, ATG14, ATG16, ATG18, ATG2, ATG21, ATG23, ATG27, ATG3, ATG34, ATG4,
ATG41, ATG5, ATG7, ATG8, ATG9, BCL1, BCP1, BET3, BOR1, BRO1, BSD2, CAJ1, CCZ1, CDC48, CMD1, COG1, COG2, COG4, COG5, COG6, COG7, COG8, COS1, COS10, COS12,
COS2, COS3, COS4, COS5, COS6, COS7, COS8, COS9, DAD1, DAD2, DAD3, DAD4, DAM1, DDI1, DER1, DID2, DIF1, DJP1, DUO1, EAR1, FRT1, FRT2, GPD1, GPN2, GPN3,
GSP1, GSP2, HFL1, HSE1, HSK3, ICE2, IST1, IWR1, KAP104, KAP122, KAR2, KAR3, LHS1, LOA1, LYS1, MCX1, MDH2, MDJ2, MGR2, MLP1, MLP2, MMS2, MOG1, MON1, MON2,
MSN5, MVB12, MVP1, NAP1, NIC96, NPA3, NPL4, NSP1, NTF2, NUP1, NUP100, NUP116, NUP120, NUP133, NUP145, NUP157, NUP159, NUP170, NUP188, NUP2, NUP42, NUP49, NUP53, NUP57, NUP60,
NUP82, NUP84, NUP85, OPI10, PBS2, PEP1, PEP4, PEX1, PEX10, PEX12, PEX13, PEX14, PEX15, PEX17, PEX18, PEX19, PEX2, PEX21, PEX22, PEX25, PEX3, PEX39, PEX4, PEX5, PEX6,
PEX7, PEX8, PEX9, POM152, POM34, PSE1, RAS2, RNA1, ROY1, RSP5, RTG2, RTP1, RTT105, SAC3, SAM35, SAM37, SAM50, SEC13, SEC61, SEC62, SEC63, SEC66, SEC72, SIL1, SIS1,
SPC19, SPC34, SPL2, SRM1, SRP1, SRP14, SRP54, SSA1, SSA2, SSA3, SSA4, SSH1, SSH4, STE24, SYO1, TIM10, TIM21, TIM9, TOM40, TOM6, TOM7, TOM71, TPK1, TRE1, TRE2,
TRS130, TRS85, UBC13, UBS1, VAC8, VID24, VMA3, VPS1, VPS13, VPS15, VPS21, VPS25, VPS27, VPS3, VPS30, VPS35, VPS36, VPS51, VPS52, VPS53, VPS54, VPS61, VPS62, VPS63, VPS64,
VPS65, VPS68, VPS69, VPS70, VPS71, VPS73, VPS9, VTH1, VTH2, WTM1, XDJ1, YME1, YNR065C, YNR066C, YPP1, YPT53, YPT7, YRB1, YRB2, ZIM17

GO term: intracellular protein transport
The directed movement of proteins in a cell, including the movement of proteins between specific compartments or structures within a cell, such as organelles of a eukaryotic cell.
Identifier: GO:0006886
Parent terms: is a protein transport; is a intracellular transport; part of intracellular protein localization
Child terms with annotated genes: protein import into nucleus (65); protein export from nucleus (14); protein targeting to vacuole (107); protein transport within lipid bilayer (1); protein transport to vacuole involved in ubiquitin-dependent protein catabolic process via the multivesicular body sorting pathway (27); protein import into peroxisome membrane (2); intracellular protein transmembrane transport (74); misfolded protein transport (3); protein transport along microtubule (11); endosome to plasma membrane protein transport (4); beta barrel protein insertion into mitochondrial outer membrane (2)
